# beta-alanine transport

Organism: Xenopus tropicalis
Source: Gene Ontology annotations
Aspect: biological process
Evidence codes: IBA biological aspect of ancestor; ISS sequence or structural similarity

The directed movement of beta-alanine, 3-aminopropanoic acid, into, out of or within a cell, or between cells, by means of some agent such as a transporter or pore.

Genes annotated directly (3):
- slc32a1 (solute carrier family 32 member 1): acts upstream of or within, ISS
- slc6a14 (solute carrier family 6 member 14, gene 1): involved in, IBA
- slc6a14.2 (solute carrier family 6 member 14, gene 2): involved in, IBA

Identifier: GO:0001762
Parent terms: is a neutral amino acid transport; is a carboxylic acid transport; is a nitrogen compound transport
